# HOXA9 (homeobox A9) (part 2 of 2)

Organism: Homo sapiens
Source: GTRD 20.06
Method: at least one ChIP-seq meta-cluster of the factor in the promoter, -1000 to +100 bp from the transcription start site

Bound genes, continued:
HNRNPA3P5, HNRNPC, HNRNPD, HNRNPF, HNRNPU, HNRNPUL2, HOGA1, HOMER1, HOMER2, HOOK1, HOOK2, HORMAD1, HOTAIRM1, HOXA-AS3, HOXA2, HOXA3, HOXA6, HOXA7, HOXA9, HOXB-AS3, HOXB1, HOXB3, HOXB4, HOXB8, HOXB9,
HOXC4, HOXC6, HPCAL1, HSD17B12, HSD17B4, HSD17B6, HSPA8P8, HSPA9, HSPD1P12, HSPE1P28, HTR2B, HTR3A, HTT, HYCC1, HYKK, IAH1, IARS2, IBTK, ICA1L, ICE1, ICE2, IDE, IDI2-AS1, IER3, IFI27L2,
IFI44L, IFITM1, IFNA20P, IFRD1, IFT172, IFT46, IFT57, IFT80, IGF1R, IGF2BP2, IGF2BP3, IGHV3-7, IGHV4-28, IGLV2-8, IGLVI-42, IKZF2, IKZF4, IL17D, IL18, IL18RAP, IL1A, IL40, IL4I1, IL4R, IL6R,
IL6ST, ILF2, ILKAP, IMP4, IMPA1, IMPA2, IMPACT, IMPDH2, ING3, INHBA, INPP5B, INPP5F, INTS2, INTS8, INTU, IPO7, IPO8, IQCF3, IQCH, ISG15, ISG20, IST1, ITCH, ITFG1, ITGA2B,
ITGA4, ITGA8, ITGAL, ITGB1BP1, ITGB5, ITGB7, ITGBL1, ITPR1, ITPRID2, ITSN1, JAKMIP2, JHY, JKAMP, JMJD1C, JOSD1, JTBP1, KAAG1, KANSL1, KANSL2, KAT7, KBTBD13, KBTBD2, KCNJ8, KCTD16, KCTD3,
KDM2A, KDM3A, KDM3B, KDM7A, KHDC4, KIAA0319L, KIAA0586, KIAA1217, KIAA1328, KIAA1586, KIDINS220, KIF18A, KIF20B, KIF21A, KIF23, KIF25, KIF7, KIFC3, KIT, KITLG, KIZ, KLF5, KLF6, KLHDC2, KLHDC8A,
KLHL10, KLHL3, KLHL32, KLHL41, KLHL6, KLKB1, KLRC1, KLRC2, KLRC3, KLRC4, KLRG1, KLRK1, KLRK1-AS1, KMT2C, KPNA6, KRABD2, KREMEN1, KRIT1, KRT13, KRT18P12, KRT18P17, KRT18P56, KRT39, KRT7, KRT7-AS,
KRT77, KRT79, KRTAP19-4, KRTAP5-8, KTN1, KYNU, L3HYPDH, LAMA3, LAMA4, LAMTOR5-AS1, LANCL2, LARP1B, LARP4, LATS1, LBR, LDLRAP1, LEMD2, LENG1, LENG9, LETM2, LGALS8, LGALS8-AS1, LIMA1, LIMCH1, LIMS1,
LIMS1-AS1, LINC-PINT, LINC00189, LINC00254, LINC00308, LINC00310, LINC00326, LINC00358, LINC00427, LINC00463, LINC00466, LINC00552, LINC00635, LINC00670, LINC00682, LINC00690, LINC00705, LINC00856, LINC00921, LINC00933, LINC01047, LINC01089, LINC01116, LINC01124, LINC01206,
LINC01235, LINC01303, LINC01332, LINC01392, LINC01410, LINC01465, LINC01508, LINC01564, LINC01676, LINC01695, LINC01708, LINC01758, LINC01812, LINC01821, LINC01833, LINC01849, LINC01851, LINC01873, LINC01895, LINC01953, LINC02023, LINC02072, LINC02101, LINC02112, LINC02131,
LINC02139, LINC02205, LINC02223, LINC02241, LINC02245, LINC02253, LINC02268, LINC02377, LINC02593, LINC02611, LINC02693, LINC02724, LINC02734, LINC02754, LINC02777, LINC02789, LINC02790, LINC02981, LINC02983, LINC03095, LINC03223, LIPH, LMAN1L, LMBR1, LMBRD2,
LMO4, LMO7, LNPK, LOC100130357, LOC100132834, LOC100288510, LOC100288637, LOC100420052, LOC100420057, LOC100420424, LOC100420864, LOC100421259, LOC100421347, LOC100421465, LOC101926964, LOC101927018, LOC101927143, LOC101927259, LOC101927269, LOC101927375, LOC101927588, LOC101927692, LOC101927839, LOC101928819, LOC101930276,
LOC102723413, LOC102723831, LOC102724019, LOC102724849, LOC105371762, LOC105371773, LOC105372143, LOC105372747, LOC105373888, LOC105374971, LOC105375878, LOC105376292, LOC105378066, LOC105379109, LOC105379327, LOC124900179, LOC124900193, LOC124900207, LOC124900230, LOC124900306, LOC124900332, LOC124900363, LOC124900367, LOC124900419, LOC124900470,
LOC124900476, LOC124900518, LOC124900521, LOC124900536, LOC124900556, LOC124900561, LOC124900883, LOC124901075, LOC124902860, LOC124903094, LOC124903372, LOC124903421, LOC124904542, LOC124904972, LOC124905293, LOC124906339, LOC124909446, LOC196469, LOC392266, LOC646012, LOC646548, LPAR6, LRBA, LRIG3, LRP1B,
LRRC17, LRRC23, LRRC27, LRRC41, LRRC49, LRRC58, LRRC69, LRRC7, LRRC8B, LRRC9, LRRFIP2, LRRIQ1, LRRK2, LRRTM3, LRRTM4-AS1, LSM11, LSM5, LTAP1, LTB4R2, LUC7L3, LUCAT1, LY6G6F, LY6G6F-LY6G6D, LYPD6B, LYRM1,
LYRM9, LYSMD3, LYST, LYZL1, LYZL2, MACF1, MACO1, MACROD2, MAD2L2, MADD, MAGED2, MAGI1, MAGI2, MAIP1, MAJIN, MALAT1, MALRD1, MALSU1, MALT1, MAML1, MAN1C1, MAN2A1, MAN2A2, MANEALP1, MAP1LC3B,
MAP1LC3B2, MAP2K5, MAP3K21, MAP3K4, MAP3K7, MAP4K3, MAP4K5, MAPK14, MAPK8, MARCHF1, MARCHF10, MARCHF7, MARF1, MARK3, MAST2, MAST4, MASTL, MATN2, MATR3, MBD5, MBLAC2, MBNL1-AS1, MBOAT2, MBP, MCCC2,
MCL1, MCM3AP, MCM9, MCRS1, MCTS1, MDGA2, MDM2, MECOM, MED13L, MED17, MED22, MEF2C, MEIOB, MEIS1, MEIS2, MELTF, MESD, MEST, MET, METAP1, METAP1D, Metazoa_SRP, METRNL, METTL16, METTL23,
METTL3, METTL5, METTL8, METTL9, MGAT4A, MGLL, MIA3, MICAL2, MICU2, MIDEAS, MINDY3, MIR101-1, MIR1245A, MIR1273C, MIR1279, MIR128-1, MIR1302-4, MIR1322, MIR155HG, MIR16-1, MIR181A2HG, MIR1915HG, MIR194-1, MIR2113HG, MIR2909,
MIR302F, MIR30A, MIR31, MIR3140, MIR3144, MIR3198-1, MIR3199-1, MIR3671, MIR3678, MIR3688-1, MIR3691, MIR3912, MIR3945HG, MIR3974, MIR4288, MIR4432HG, MIR4435-2HG, MIR4471, MIR4477A, MIR4512, MIR4638, MIR4650-1, MIR4684, MIR4714, MIR4753,
MIR4766, MIR4795, MIR4799, MIR4804, MIR4999, MIR5009, MIR548AA1, MIR548AB, MIR548AG1, MIR548AR, MIR548AU, MIR548D1, MIR548E, MIR548Z, MIR550B1, MIR5685, MIR5689HG, MIR5696, MIR5697, MIR576, MIR586, MIR595, MIR615, MIR626, MIR648,
MIR6515, MIR6731, MIR6854, MIR7849, MIR7854, MIR99AHG, MITD1, MITF, MKLN1, MKS1, MLANA, MLH1, MLH3, MLLT10, MLLT3, MOAP1, MOB3A, MON1B, MORF4L1, MORN1, MOV10, MPI, MPP4, MPP7, MPPED1,
MRO, MRPL17, MRPL42P3, MRPL51, MRPS10P1, MRPS22, MRPS27, MRPS30, MRPS35, MRPS9, MRTFA, MS4A3, MSH2, MSH4, MSL2, MSRB2, MSTN, MT-ND3, MT-ND4, MT-ND4L, MT-ND6, MT-RNR1, MT-TE, MT-TF, MT-TG,
MT-TP, MT-TR, MT-TT, MTA3, MTAP, MTAPP2, MTARC1, MTCO1P39, MTCO2P16, MTCO3P12, MTCO3P47, MTDH, MTF2, MTFR1L, MTFR2, MTHFD1L, MTIF3, MTMR3, MTND2P17, MTND4P6, MTND5P31, MTO1, MTRF1L, MTUS1, MUC20,
MYB, MYBPC1, MYC, MYCBP2, MYEF2, MYH9, MYL4, MYO18B, MYO1B, MYO1D, MYO5B, MYO6, MYO9B, MYOC, MYOM1, MYOM2, MYRFL, MYSM1, MZF1, N4BP2, N4BP2L1, NAA15, NAA16, NAA25, NAALAD2,
NAALADL2-AS3, NAB2, NACA, NADK2, NAP1L4, NAT2, NAV3, NAXD-AS1, NBDY, NBEAP2, NBN, NCAM2, NCAPG2, NCEH1, NCK1, NCKAP1, NCKAP5-AS2, NCOR1, NCR1, NDFIP2, NDUFA12, NDUFAF1, NDUFAF4, NDUFAF5, NDUFB2,
NDUFB3, NDUFS8, NDUFV2, NEB, NECTIN3, NEDD4L, NEK11, NEK3, NEK7, NEMP1, NF1, NF2, NFATC3, NFE2, NFE2L2, NFIA-AS1, NFKB1, NFKBIZ, NFXL1, NGLY1, NHEJ1, NHLH2, NINJ2, NIPA1, NIPBL,
NIPSNAP3A, NKIRAS1, NKTR, NKX3-2, NLK, NLRP3, NLRX1, NME1, NME1-NME2, NME4, NME5, NMNAT2, NOA1, NORAD, NPFFR2, NPHP3, NPHP3-AS1, NPLOC4, NPM1, NR2F1, NR2F1-AS1, NR2F2, NR2F2-AS1, NR6A1, NRDC,
NRG4, NRIP3-DT, NRXN1, NRXN2, NSMAF, NT5C3B, NT5M, NTN4, NUDT17, NUDT7, NUDT9, NUP153, NUP160, NUP205, NUP98, NUSAP1, NUTM2A-AS1, NVL, NXT1, OCLN, OGN, OIP5, OLA1, OLA1P2, OMD,
ONECUT2, OPA1-AS1, OPTN, OR10G9, OR2B3, OR2P1P, OR51E2, OR5D13, OR5L1, OR6C7P, OR8B10P, OR9M1P, ORC4, OSBPL8, OSBPL9, OSMR, OSTN, OTOGL, OTUD3, OTUD4, OTUD7B, OTX1, OXR1, P2RX7, P2RY11,
P2RY14, P3R3URF, P3R3URF-PIK3R3, PAAF1, PABPC1, PABPN1, PACS1, PACSIN1, PACSIN2, PAIP1, PALLD, PAM, PAN3, PANK2, PAPOLA, PAPOLG, PAQR8, PARN, PARP10, PARP11, PARP12, PARP6, PART1, PARVB, PATL1,
PATL1-DT, PBX1, PBX3, PCAT5, PCBP1-AS1, PCBP2, PCBP2-OT1, PCBP4, PCCA, PCDH10, PCDH15, PCDH7, PCDHA10, PCDHA5, PCDHA8, PCDHB13, PCDHGB7, PCED1B, PCED1B-AS1, PCGF1, PCGF6, PCLO, PCM1, PCMT1, PCNX1,
PCNX4, PDCD2L, PDCD4, PDCD6IPP2, PDCL3P6, PDE11A, PDE1A, PDE4D, PDE4DIPP6, PDE5A, PDGFC, PDK3, PDK4, PDLIM1, PDLIM5, PDS5A, PDS5B, PDXDC1, PDXK, PDZD2, PDZD8, PDZRN3, PEAK1, PELI2, PER1,
PEX14, PEX2, PEX6, PFDN1, PFKM, PFKP, PGBD1, PGK1, PGM3, PHF12, PHF14, PHF20, PHF20L1, PHLPP1, PHLPP2, PHTF2, PI4KA, PIBF1, PICALM, PIERCE2, PIGB, PIGBOS1, PIGC, PIGL, PIH1D1,
PIK3CA, PIK3R4, PIP4K2B, PIP5K1A, PIPOX, PITPNB, PITPNM1, PIWIL2, PKD1L2, PKIA, PKIG, PKM, PKN2, PLA2G1B, PLA2G4A, PLA2G4E-AS1, PLAAT3, PLAAT5, PLAC8, PLAU, PLB1, PLCXD2, PLD1, PLD3, PLD4,
PLEK, PLEKHA3, PLEKHA4, PLEKHA5, PLEKHA8, PLEKHG1, PLOD2, PLOD3, PLS1, PLS3, PLSCR1, PLSCR2, PLSCR5-AS1, PMS1, PMVK, PNISR, PNMA8B, POLD3, POLDIP3, POLE2, POLE4P1, POLG, POLG-DT, POLN, POLR1B,
POLR1F, POLR2B, POLR3E, POT1, POU2F1, POU5F1P6, POU6F2, PPARA, PPARG, PPEF2, PPFIA1, PPFIA2, PPFIBP1, PPHLN1, PPIL1, PPIL3, PPIL6, PPIP5K2, PPM1K, PPP1CC, PPP1R12A, PPP1R13B, PPP1R21, PPP1R3A, PPP1R42,
PPP2CA, PPP2R1A, PPP2R2A, PPP2R5B, PPP3R1, PRCC, PRCP, PRDM1, PRDM10, PRDM10-DT, PRDM2, PRDM7, PRDX4, PREPL, PRH1, PRH1-PRR4, PRICKLE1, PRICKLE4, PRIM1, PRKAG2, PRKAR1A, PRKAR2B, PRKCE, PRKCH, PRKCH-AS1,
PRKCI, PRKCQ, PRKD1, PRKD3, PRKG1, PRKN, PROX2, PRP4K, PRPF19, PRPF4, PRPS1L1, PRPSAP2, PRR27, PRR4, PRR5L, PRRC2A, PRRC2C, PRSS12, PRSS58, PRTG, PRUNE2, PSD3, PSIP1, PSMA6, PSMB3,
PSMC1P8, PSMD11, PSMD14-DT, PSMD7, PSMD9, PSMG4, PSPC1P2, PTENP1, PTK2, PTP4A1, PTP4A2, PTPN12, PTPN2, PTPRB, PTPRD, PTPRH, PTPRK, PTPRQ, PTPRR, PYCR3, PYROXD1, QTMAN, R3HDM1, RAB11B, RAB11B-AS1,
RAB11FIP1, RAB11FIP4, RAB27A, RAB28, RAB2A, RAB37, RAB39A, RAB3GAP2, RAB3IP, RAB5C, RAB6A, RAB7A, RABEP2, RABEPK, RABGAP1L, RABGEF1P2, RACGAP1, RAD21, RAD51AP1, RAD51B, RAD51C, RAD54B, RAD54L, RAF1, RALB,
RALGAPA1, RALGPS2, RANBP9, RAP1A, RAP1GDS1, RAPGEF2, RAPGEF4, RAPGEF4-AS1, RAPGEF6, RARB, RASA1, RASGRP2, RASSF3-AS1, RASSF4, RASSF8-AS1, RBBP5, RBBP6, RBBP8, RBCK1, RBFOX2, RBM17, RBM22, RBM23, RBM25, RBM39,
RBM43, RBM44, RBM5-AS1, RBMS1, RBPJ, RBX1, RCAN1, RCAN2, RCN1, RCOR3, RDH13, RDM1P5, RDUR, RDX, RELCH, RERE, REST, REV1, REV3L, RFC1, RFC4, RFPL3S, RFT1, RFX3, RGL1,
RGS10, RGS22, RGS3, RHAG, RHBDD1, RHBDF1, RHEBL1, RHNO1, RHOBTB3, RHOG, RHOH, RHOT1, RHOV, RIBC2, RIC8B, RIF1, RIGI, RIMKLB, RIMS1, RIMS2, RIPOR3, RMDN3, RN7SKP1, RN7SKP115, RN7SKP123,
RN7SKP195, RN7SKP212, RN7SKP234, RN7SKP260, RN7SKP73, RN7SL126P, RN7SL20P, RN7SL215P, RN7SL284P, RN7SL3, RN7SL329P, RN7SL36P, RN7SL377P, RN7SL382P, RN7SL398P, RN7SL418P, RN7SL419P, RN7SL430P, RN7SL431P, RN7SL51P, RN7SL535P, RN7SL542P, RN7SL622P, RN7SL629P, RN7SL65P,
RN7SL692P, RN7SL757P, RN7SL776P, RN7SL81P, RN7SL846P, RN7SL861P, RNA5SP173, RNA5SP223, RNA5SP247, RNA5SP30, RNA5SP309, RNA5SP323, RNA5SP402, RNA5SP481, RNA5SP483, RNA5SP54, RNA5SP96, RNASE6, RNASEH2B, RNF10, RNF121, RNF13, RNF14, RNF141, RNF145,
RNF149, RNF19A, RNF20, RNF207, RNF215, RNF217, RNF220, RNF26, RNF32-DT, RNF43, RNF5, RNF7, RNFT1, RNPS1, RNU1-19P, RNU11-2P, RNU2-66P, RNU2-68P, RNU2-6P, RNU4-13P, RNU4-21P, RNU4-27P, RNU4-54P, RNU4-60P, RNU4-72P,
RNU4-86P, RNU4ATAC16P, RNU4ATAC6P, RNU5B-1, RNU5E-4P, RNU6-1, RNU6-1000P, RNU6-1009P, RNU6-1034P, RNU6-1039P, RNU6-107P, RNU6-1109P, RNU6-1111P, RNU6-1115P, RNU6-1119P, RNU6-1144P, RNU6-1151P, RNU6-1160P, RNU6-1213P, RNU6-1214P, RNU6-1216P, RNU6-1224P, RNU6-1234P, RNU6-1251P, RNU6-1270P,
RNU6-1273P, RNU6-1280P, RNU6-1299P, RNU6-129P, RNU6-1309P, RNU6-1330P, RNU6-1338P, RNU6-174P, RNU6-187P, RNU6-215P, RNU6-218P, RNU6-231P, RNU6-246P, RNU6-251P, RNU6-301P, RNU6-312P, RNU6-344P, RNU6-351P, RNU6-360P, RNU6-363P, RNU6-370P, RNU6-376P, RNU6-398P, RNU6-406P, RNU6-416P,
RNU6-433P, RNU6-522P, RNU6-535P, RNU6-58P, RNU6-590P, RNU6-620P, RNU6-628P, RNU6-634P, RNU6-651P, RNU6-669P, RNU6-702P, RNU6-768P, RNU6-784P, RNU6-789P, RNU6-85P, RNU6-862P, RNU6-909P, RNU6-931P, RNU6-947P, RNU6-972P, RNU6-985P, RNU6ATAC, RNU7-11P, RNU7-179P, RNU7-20P,
RNU7-46P, RNU7-55P, RNU7-70P, RNU7-84P, RNVU1-3, RNY4P20, ROBO3, ROCK2, ROPN1, ROPN1L, RPAP2, RPF1, RPGRIP1, RPL10P4, RPL13P, RPL15, RPL17P23, RPL18AP3, RPL19P5, RPL21P122, RPL21P33, RPL21P40, RPL21P92, RPL23AP36, RPL23AP40,
RPL26, RPL27P4, RPL29, RPL30, RPL30P6, RPL31, RPL31P58, RPL31P7, RPL32P1, RPL32P22, RPL32P29, RPL32P32, RPL32P35, RPL34, RPL34-DT, RPL35A, RPL36A, RPL36A-HNRNPH2, RPL36AP41, RPL37P19, RPL38, RPL41, RPL5P11, RPL5P33, RPL6P3,
RPL7, RPL7A, RPL7AP32, RPL7AP48, RPL7L1, RPL7L1P1, RPL7L1P21, RPLP2P4, RPN1, RPN2, RPPH1-2P, RPRD2, RPS10P2, RPS10P6, RPS10P8, RPS12P12, RPS12P17, RPS15A, RPS15AP13, RPS15AP29, RPS15AP6, RPS17P6, RPS17P7, RPS19BP1, RPS20P20,
RPS24, RPS27, RPS29, RPS3AP21, RPS3AP23, RPS5P5, RPS7P1, RPS8, RPS9P2, RPSAP16, RPSAP70, RPSAP74, RPUSD4, RREB1, RRM2, RRM2P2, RRN3P3, RSAD1, RSBN1L, RSF1, RSPRY1, RSRC1, RSRC2, RTN1, RTN4,
RTP3, RUFY1, RUFY2, RUFY3, RUNX1T1, RUNX2, RYK, S100A13, S100PBP, S1PR1, S1PR5, SACK1A, SACK1A-AS1, SACM1L, SALL3, SALL4, SAMD8, SAMD9, SAP30BP, SBF2, SCAF8, SCAI, SCAMP1, SCAPER, SCAT1,
SCAT2, SCFD1, SCG5, SCHIP1, SCMH1, SCML1, SCN1A, SCN3A, SCN8A, SCPPPQ1, SCRT2, SCTR, SDC2, SDCCAG8, SDK1-AS1, SEC11A, SEC14L1, SEC14L2, SEC14L6, SEC23A, SEC24D, SEC61A1, SEH1L, SEL1L3, SELENBP1,
SELENOI, SELENOW, SELPLG, SEMA3C, SEMA4C, SEMA4D, SEMA4F, SEMA6A, SEMA6B, SENP2, SENP6, SENP7, SEPTIN7, SEPTIN9, SERBP1, SERINC1, SERP1, SERPINB1, SESN1, SET, SETD2, SETD4, SETD5, SETD9, SETDB1,
SF3A3, SFPQ, SFR1, SFT2D1, SGCA, SGK3, SGMS1, SGMS2, SGPL1, SH2B1, SH2B2, SH3D19, SH3RF1, SHKBP1, SHMT2, SHOC2, SHROOM3, SHTN1, SIAH1, SIAH2, SIK3, SIM2, SINHCAF, SIPA1L1, SIRLNT,
SKAP1, SKAP2, SKIDA1, SKP1, SLAIN2, SLAMF1, SLC11A2, SLC12A2, SLC12A8, SLC16A1, SLC17A1, SLC17A2, SLC17A3, SLC17A5, SLC17A8, SLC18B1, SLC1A1, SLC1A3, SLC22A16, SLC22A5, SLC22A7, SLC25A16, SLC25A19, SLC25A21, SLC25A21-AS1,
SLC25A26, SLC25A36, SLC25A40, SLC25A45, SLC25A46, SLC25A6P3, SLC26A11, SLC26A7, SLC26A8, SLC2A11, SLC2A13, SLC2A9-AS1, SLC30A10, SLC30A5, SLC31A2, SLC35F2, SLC36A4, SLC37A3, SLC38A11, SLC38A9, SLC39A8, SLC41A2, SLC43A1, SLC4A1AP, SLC5A4,
SLC6A14, SLC6A15, SLC6A4, SLC6A6, SLC7A2-IT1, SLC7A6, SLC9A9, SLF1, SLFN12, SLIT2, SLMAP, SLTM, SMAD1, SMAD5, SMAGP, SMAP2, SMARCA2, SMARCAL1, SMARCC1, SMC1B, SMC4, SMG1, SMG1P7, SMG7, SMIM12,
SMIM20, SMUG1, SMURF2, SNAP91, SNAPC5, SNCAIP-AS3, SNCB, SNHG1, SNORA18, SNORA20B, SNORA31, SNORA68, SNORA70F, SNORA70H, SNORA9, SNORD114-11, SNORD118, SNORD14, SNORD28, SNORD3J, SNORD46, SNORD5, SNORD52, SNORD55, SNRNP48,
SNRNP70, SNRPA1, SNTG1, SNX14, SNX24, SNX27, SNX31, SNX9, SORL1-AS1, SORT1, SOS1, SOWAHA, SOX2-OT, SOX6, SP5, SP7, SPAG5, SPAG6, SPAG9, SPATA1, SPATA13, SPATA18, SPATA4, SPATS1, SPATS2,
SPC25, SPI1, SPIRE1, SPPL2B, SPRED2, SPTLC1P1, SPTLC2, SQLE, SQSTM1, SRBD1, SRD5A3, SRD5A3-AS1, SREBF2, SRGAP1, SRGAP3, SRP54, SRPK1, SRPK2, SRSF1, SRSF11, SRSF5, SSBP2, SSBP3, ST13, ST3GAL4,
ST3GAL5, ST7-AS2, ST7L, ST8SIA6-AS1, STAC3, STAG2, STAMBP, STARD13, STATH, STIM1, STK10, STK11IP, STK17A, STK3, STK38L, STMND1, STMP1, STON2, STRA6, STRADA, STRADB, STRN3, STX16, STX8, STXBP5-AS1,
SUCO, SUGCT-AS1, SULT1B1, SULT2A1, SUMO1, SUN1, SUPT20H, SUPT7L, SWAP70, SYCP1, SYCP2, SYCP3, SYN3, SYNE1, SYNE1-AS1, SYNE2, SYNPO2, SYNPO2L, SYNRG, SYT17, SYTL2, TACC1, TACO1, TADA2B, TAF1D,
TAL1, TAMM41, TANC2, TAOK3, TAP2, TAPT1, TARID, TAS2R8, TASOR, TASOR2, TATDN1, TBC1D1, TBC1D10B, TBC1D14, TBC1D2, TBC1D2B, TBC1D5, TBCD, TBL1X, TBL1XR1, TBPL1, TBX18, TCEAL3, TCEAL4, TCEANC,
TCERG1, TCF12, TCF24, TCF4, TCHP, TCTN1, TDRD3, TEDC2-AS1, TEFM, TENT2, TENT4A, TERF1, TES, TEX30, TEX9, TFDP2, TFRC, TGFBR3, TGIF1, THADA, THAP12, THAP9, THBS4-AS1, THEM4, THNSL2,
THRB, THSD1, THUMPD2, TIA1, TIAL1, TIAM2, TIMM9, TIPARP, TIPIN, TJAP1, TJP1, TJP2, TK2, TLCD5, TLE2, TM7SF3, TM9SF3, TMC1, TMEM120B, TMEM131L, TMEM135, TMEM14EP, TMEM160, TMEM167B, TMEM184C,
TMEM232, TMEM248, TMEM267, TMEM33, TMEM40, TMEM41B, TMEM43, TMEM45A, TMEM50B, TMEM59, TMEM67, TMEM87A, TMF1, TMPO, TMPRSS11B, TMPRSS11GP, TMPRSS4, TMSB4X, TMT1A, TMUB2, TMX3, TNC, TNFRSF9, TNFSF14, TNFSF4,
TNKS, TNPO1, TNRC18, TNRC6B, TNRC6C, TNS1, TOB1, TOMM70, TOP6BL, TPCN1, TPD52L1, TPM1, TPM3, TPM4, TPR, TPST1, TRA2A, TRA2B, TRAC, TRADD, TRAF3IP2, TRAF7, TRAFD1, TRAJ17, TRAJ23,
TRAJ34, TRAJ35, TRAJ59, TRAJ60, TRAPPC3L, TRBV23OR9-2, TRIM15, TRIM21, TRIM27, TRIM29, TRIM35, TRIM38, TRIM41, TRIM54, TRIM80P, TRIM9, TRIO, TRMT1, TRPM1, TRPM7, TRPS1, TSC22D3, TSEN15, TSGA10, TSHZ2,
TSLIG1, TSLIG3B, TSPAN15, TSPAN3, TSPAN6, TSPAN8, TSPYL4, TTC17, TTC21B, TTC23, TTC24, TTC3, TTC39A, TTC6, TTL, TTLL9, TUBA1A, TUBA3GP, TUBB4B, TUBB7P, TUBB8P7, TUFM, TVP23B, TVP23C, TVP23C-CDRT4,
TWF2-DT, TXNDC12, TXNDC12-AS1, TYMSP2, TYW3, U2SURP, U91328.3, UACA, UAP1, UBA2, UBA5, UBA7, UBAC2, UBE2A, UBE2D3, UBE2E2, UBE2F, UBE2G1, UBE2H, UBE2Q2, UBE2Q2P1, UBE2Q2P2, UBE2R2-AS1, UBE2V2, UBE3A,
UBE3B, UBFD1, UBP1, UBR1, UBR2, UBR3, UBR4, UBXN8, UCP3, UGDH, UGP2, UGT2B28, UHRF2, ULBP3, ULK2, ULK4, UMPS, UNC5CL, UNCX, UNK, UPB1, UQCC6, UQCR11, UQCRBP3, UQCRC2,
URGCP, URI1, UROS, USH2A-AS2, USO1, USP15, USP24, USP3, USP30, USP33, USP34, USP36, USP37, USP40, USP44, USP45, USP47, USP53, USP6NL, USP9X, UTP4, UTRN, UTS2B, VANGL1, VANGL2,
VAPA, VAPB, Vault, VBP1, VCL, VEPH1, VEZT, VGLL4, VIM, VMA22, VMP1, VN1R108P, VN1R40P, VNN2, VOPP1, VPS13A, VPS13B, VPS13C, VPS13D, VPS37B, VPS41, VPS50, VPS8, VRK1, WASF1,
WASHC4, WDFY3, WDHD1, WDR12, WDR17, WDR25, WDR26, WDR48, WDR59, WDR83, WDR83OS, WFDC1, WNK1, WSCD1, WWC2, WWC2-AS1, WWTR1, XCL1, XIST, XPNPEP1, XPR1, XXYLT1, XXYLT1-AS2, YAE1, YAP1,
YAP1P3, YBEY, YJU2B, YLPM1, YWHAEP7, YWHAH, YWHAZ, Y_RNA, Z69733.1, ZBED3-AS1, ZBTB11, ZBTB20, ZBTB20-AS5, ZBTB25, ZBTB41, ZBTB45, ZC2HC1C, ZC3H14, ZC3H7B, ZC4H2, ZCCHC7, ZCCHC9, ZDHHC12, ZDHHC13, ZDHHC17,
ZDHHC1P1, ZDHHC2, ZDHHC20, ZEB2, ZFAND3, ZFAND4, ZFAND6, ZFHX4, ZFP62, ZFYVE16, ZGRF1, ZHX2, ZMYM2, ZMYM5, ZNF106, ZNF148, ZNF195, ZNF207, ZNF213, ZNF217, ZNF227, ZNF24, ZNF263, ZNF273, ZNF280D,
ZNF345, ZNF384, ZNF385D, ZNF385D-AS2, ZNF474-AS1, ZNF475, ZNF503, ZNF503-AS1, ZNF503-AS2, ZNF510, ZNF555, ZNF592, ZNF613, ZNF621, ZNF638, ZNF639, ZNF644, ZNF667, ZNF674, ZNF688, ZNF74, ZNF778, ZNF91, ZNHIT1, ZNHIT3,
ZPLD2P, ZRANB2, ZRANB3, ZSCAN2, ZSCAN5A, ZSCAN5A-AS1, ZZZ3
